Organism: Drosophila melanogaster
Source: FlyBase phenotype annotations (phenotypic class, or the anatomical structure affected)

Genes whose perturbation gives this phenotype (1):
- LanA (Laminin A): LanA<9-32> (embryonic stage) PMID:7781902

Phenotype: muscle cell of abdominal 2 ventral oblique muscle 6
Any muscle cell (FBbt:00005074) that is part of some abdominal 2 ventral oblique muscle 6 (FBbt:00058525).
Identifier: FBbt:00000707
Synonyms: A2 VO6 cell
Parent terms: is a muscle cell of ventral oblique muscle 6; is a abdominal 2 ventral oblique muscle cell; part of abdominal 2 ventral oblique muscle 6
